Organism: Homo sapiens
Source: MSigDB 2026.2.Hs, GO biological process

Members (58):
HSPA5, AKT1, TSPO, SPOUT1, HNRNPU, OS9, TAF8, ATP2A1, SUPT7L, SRGN, POLR2M, FREY1, KDELR1, MORC3, BARD1, BBS4, FAM76B, CHRD, HK2, KDELR3, ARHGAP21, CD4, GPSM2, CCDC88A, AKAP9,
TOPORS, PINK1, RIT2, SP100, KDELR2, MDFI, PARK7, PML, SIRT1, TAF3, GPAA1, PGR, SKP1, SUN2, INSIG2, UVRAG, COG7, ANK3, GOLPH3, CAV1, ARL2BP, SYNE1, HK1, SORL1, PKP2,
ARL2, ERLEC1, RANGAP1, SUN1, TBCCD1, PDIA2, RER1, INSIG1

Gene set: GOBP_MAINTENANCE_OF_LOCATION
maintenance of location
Exact source: GO:0051235
